Organism: Danio rerio
Source: ZFIN single-gene phenotypes, by affected structure or process (part 2 of 2)
Aspect: zebrafish anatomy

Genes whose perturbation gives this phenotype, continued:
- mat2aa (methionine adenosyltransferase 2Aa): (decreased size) mat2aa<xu0364Gt/xu0364Gt> (WIK) ZDB-PUB-130110-7
- med10: (increased distribution) med10<m683/m683> ZDB-PUB-160628-12; (spatial pattern) med10<m683/m683> ZDB-PUB-160628-12
- mef2aa: (decreased functionality) AB + MO1-mef2aa ZDB-PUB-070330-16; (dilated) AB + MO1-mef2aa ZDB-PUB-050823-2
- mef2cb: (decreased size) WT + MO1-mef2cb ZDB-PUB-110511-7
- metrn: (decreased amount) metrn<nt200/nt200>; mi2004Tg ZDB-PUB-211119-7; (heart contraction irregular rhythm) metrn<nt200/nt200>; mi2004Tg ZDB-PUB-211119-7
- mir128-1: (decreased size) s883Tg + MO1-mir128-1 ZDB-PUB-200214-3
- mmd: (dilated) y1Tg + MO1-mmd ZDB-PUB-120724-8
- mstnb: (increased thickness) mstnb<bns5/bns5> ZDB-PUB-171204-46; (increased size) mstnb<bns5/bns5> ZDB-PUB-171204-46; (increased thickness) mstnb<bns5/bns5>; hsc4Tg ZDB-PUB-171204-46
- mybpc3: (cardiac muscle cell increased distribution) mybpc3<dsme1/dsme1>; zf3671Tg ZDB-PUB-220827-17; (increased thickness) mybpc3<dsme1/dsme1>; zf3671Tg ZDB-PUB-220827-17; (increased size) WT + MO1-mybpc3 ZDB-PUB-130927-35; 7 more
- myh6: (cardiac muscle cell decreased size) myh6<m58/m58> ZDB-PUB-070303-27; (cardiac muscle cell shape) myh6<m58/m58> ZDB-PUB-070303-27; (cardiac muscle cell increased amount) myh6<s459/s459> ZDB-PUB-190528-20; 11 more
- myh7: (cardiac muscle cell elongated) myh7<sk24/sk24> ZDB-PUB-070303-27; (cardiac muscle cell increased size) myh7<sk24/sk24> ZDB-PUB-070303-27; (morphology) myh7<sk24/sk24> ZDB-PUB-070303-27; 4 more
- myh7l: (sarcomere spatial pattern) myh7l<xu093/xu093> ZDB-PUB-211224-12; (cardiac muscle cell shape) myh7l<xu093/xu093> ZDB-PUB-211224-12; (surface feature shape) myh7l<xu093/+> ZDB-PUB-211224-12
- myl7 (myosin, light chain 7, regulatory): (decreased contractility) WT + MO2-myl7 ZDB-PUB-080326-24; (decreased volume) WT + MO2-myl7 ZDB-PUB-080326-24; (increased size) WT + MO2-myl7 ZDB-PUB-080326-24
- mylk3: (decreased thickness) WT + MO1-mylk3 ZDB-PUB-070924-8; (sarcomere decreased amount) WT + MO1-mylk3 ZDB-PUB-070924-8; (sarcomere immature) WT + MO1-mylk3 ZDB-PUB-070924-8
- myo5b: (cardiac chamber ballooning decreased occurrence) myo5b<uq23ks/uq23ks> ZDB-PUB-190227-6; (hypotrophic) myo5b<uq23ks/uq23ks> ZDB-PUB-190227-6; (cardiac muscle cell decreased size) myo5b<uq23ks/uq23ks>; f2Tg ZDB-PUB-190227-6
- myot: (decreased functionality) WT + MO1-myot ZDB-PUB-150414-8
- myzap (myocardial zonula adherens protein): (decreased functionality) WT + MO2-myzap ZDB-PUB-100126-12
- nav3: (elongated) nav3<zf4144/zf4144>; zf4143Tg (TU) ZDB-PUB-220119-2; (elongated) sd7Tg + MO3-nav3 (TU) ZDB-PUB-220119-2
- ndrg4: (cardiac muscle cell decreased amount) f2Tg + MO2-ndrg4 ZDB-PUB-080415-16; (decreased size) WT + MO2-ndrg4 ZDB-PUB-080415-16
- ndufa7: (increased amount) WT + MO1-ndufa7 ZDB-PUB-201002-204; (decreased functionality) twu34Tg + MO1-ndufa7 ZDB-PUB-201002-204; (deformed) twu34Tg + MO1-ndufa7 ZDB-PUB-201002-204; 2 more
- nexn: (increased width) WT + MO3-nexn ZDB-PUB-091120-10
- nfat5a: (non-contractile) WT + MO1-nfat5a ZDB-PUB-160703-1; (decreased thickness) WT + MO1-nfat5a ZDB-PUB-160703-1
- nkx2-5: (dilated) WT + MO1-nkx2.5 ZDB-PUB-080326-9; (increased amount) nkx2.5<vu179/vu179> ZDB-PUB-180124-10; (increased distribution) nkx2.5<vu179/vu179> ZDB-PUB-180124-10; 5 more
- nkx2.7: (decreased size) WT + MO1-nkx2.7 ZDB-PUB-080826-38; (decreased size) WT + MO2-nkx2.7 ZDB-PUB-080826-38; (morphology) AB + MO3-nkx2.7 ZDB-PUB-090123-18; 1 more
- nme3: (heart contraction process quality) WT + MO1-nme3 ZDB-PUB-161209-4
- npas4l: (decreased size) npas4l<s5/s5> ZDB-PUB-070813-11; (decreased size) npas4l<sk4/sk4> ZDB-PUB-070813-11
- nphp3: (mislocalised) WT + MO1-nphp3 ZDB-PUB-100518-7; (mislocalised) WT + MO2-nphp3 ZDB-PUB-100518-7
- nr2f1a: (increased distribution) nr2f1a<el512/el512> ZDB-PUB-171122-3; (spatial pattern) nr2f1a<el512/el512> ZDB-PUB-171122-3; (increased size) nr2f1a<ci1017/ci1017> (AB/TL) ZDB-PUB-230908-61
- nrg1: (axonogenesis involved in innervation process quality) nrg1<nc26/nc26> ZDB-PUB-171222-9; (axon decreased length) nrg1<nc26/nc26> ZDB-PUB-171222-9
- nrp1a: (decreased amount) nrp1a<sa1485/sa1485> ZDB-PUB-190608-1
- nsd2: (dilated) nsd2<zf2078/zf2078> ZDB-PUB-170628-1; (dilated) nsd2<zf2077/zf2077> ZDB-PUB-170628-1
- nucleolin: (decreased size) chb1Tg + MO1-ncl + MO4-tp53 ZDB-PUB-131029-21; (decreased size) chb1Tg + MO1-ncl ZDB-PUB-131029-21
- obscnb: (decreased size) twu34Tg + MO3-obscnb + MO4-obscnb ZDB-PUB-091204-19; (decreased size) EKW + MO2-obscnb ZDB-PUB-060623-5; (decreased size) WT + MO3-obscnb + MO4-obscnb ZDB-PUB-091204-19
- ogg1: (shortened) WT + MO1-ogg1 ZDB-PUB-130816-4; (decreased size) twu34Tg + MO1-ogg1 ZDB-PUB-130816-4; (decreased thickness) twu34Tg + MO1-ogg1 ZDB-PUB-130816-4
- olp: (mislocalised) olp<ts33b/ts33b> ZDB-PUB-970210-25; (orientation atrium) olp<ts33b/ts33b> ZDB-PUB-970210-25
- parvb: (non-contractile) WT + MO1-parvb ZDB-PUB-060825-15; (decreased contractility) WT + MO1-parvb ZDB-PUB-060825-15
- pbx4: (malformed) pbx4<b557/b557> (AB) ZDB-PUB-181026-13; (cardiac muscle cell increased amount) pbx4<b557/b557> ZDB-PUB-200226-3; (elongated) pbx4<b557/b557> ZDB-PUB-200226-3; 3 more
- pdgfra: (bifurcated) pdgfra<sk16/sk16>; twu34Tg ZDB-PUB-170119-4
- pdgfrb: (blood vessel endothelial cell decreased amount) pdgfrb<um148/um148>; y1Tg/y1Tg ZDB-PUB-220129-8; (blood vessel endothelial cell spatial pattern) pdgfrb<um148/um148>; y1Tg/y1Tg ZDB-PUB-220129-8; (blood vessel endothelial cell spatial pattern) pdgfrb<um148/um148>; ncv22Tg/ncv22Tg; um13Tg/um13Tg ZDB-PUB-220129-8; 5 more
- pil: (contractility) pil<m340/m340> ZDB-PUB-970210-24; (deformed) pil<m340/m340> ZDB-PUB-970210-24
- pip: (contractility) pip<tq286e/tq286e> ZDB-PUB-970210-25; (decreased strength) pip<tq286e/tq286e> ZDB-PUB-970210-25
- pitx2: (heart contraction decreased spatial extent of a process) pitx2<ups6/ups6> ZDB-PUB-191111-6; (decreased functionality) pitx2<ups6/ups6> ZDB-PUB-191111-6
- pkp2: (morphology) AB + MO1-pkp2 ZDB-PUB-121121-24
- plcg1: (non-contractile) plcg1<m582/m582> (AB) ZDB-PUB-050711-7; (decreased contractility) WT + MO1-plcg1 ZDB-PUB-050711-7; (decreased contractility) WT + MO2-plcg1 ZDB-PUB-050711-7; 5 more
- plekha7a: (decreased contractility) AB + MO1-plekha7a ZDB-PUB-110609-40; (action potential) AB + MO1-plekha7a ZDB-PUB-110609-40
- pnpo: (position) hn1Tg + MO1-pnpo ZDB-PUB-191017-6
- poc1b: (dilated) AB + MO3-poc1b ZDB-PUB-150719-2
- popdc1 (popeye domain cAMP effector 1): (decreased functionality) AB/TU + MO5-popdc1 ZDB-PUB-160511-4; (action potential process quality) AB/TU + MO5-popdc1 ZDB-PUB-160511-4; (decreased functionality) AB/TU + MO2-popdc1 ZDB-PUB-160511-4; 1 more
- ppd: (contractility) ppd<m301/m301> (AB) ZDB-PUB-970210-24
- ppp2r3a: (increased size) ppp2r3a<ihb370/ihb370> ZDB-PUB-181128-5; (increased size) ppp2r3a<ihb369/ihb369> ZDB-PUB-181128-5; (increased size) f1Tg + MO1-ppp2r3a ZDB-PUB-181128-5
- prkci: (dilated) prkci<hi3208Tg> ZDB-PUB-090807-12
- ptprt: (decreased size) f1Tg + MO2-ptprt ZDB-PUB-221228-3
- ptprz1b (protein tyrosine phosphatase receptor type Z1b): (increased length) ptprz1b<aa65/aa65>; ia5Tg; s843Tg (AB) ZDB-PUB-211116-6; (spatial pattern) ptprz1b<aa65/aa65>; ia5Tg; s843Tg (AB) ZDB-PUB-211116-6; (decreased distribution) ptprz1b<aa65/aa65>; ia5Tg; s843Tg (AB) ZDB-PUB-211116-6; 3 more
- quh: (contractility) quh<tq268/tq268> ZDB-PUB-970210-25
- racgap1: (decreased size) twu34Tg + CRISRP1-racgap1 ZDB-PUB-200506-13; (heart contraction decreased process quality) twu34Tg + CRISRP1-racgap1 ZDB-PUB-200506-13
- rad21a: (blood decreased amount) c262Tg; sd2Tg + MO2-rad21a ZDB-PUB-151001-6
- rangrf: (spatial pattern) rangrf<hzu102/hzu102> (AB) ZDB-PUB-201009-12; (spatial pattern) rangrf<hzu101/hzu101> (AB) ZDB-PUB-201009-12
- rarab: (has extra parts of type cardiac muscle cell) f2Tg + MO2-rarab + MO4-tp53 ZDB-PUB-130905-8
- rbfox1: (decreased contractility) WT + MO3-rbfox1 ZDB-PUB-150628-2; (decreased contractility) WT + MO4-rbfox1 ZDB-PUB-150628-2; (collapsed) WT + MO3-rbfox1 ZDB-PUB-150628-2
- rbm24a: (non-contractile) sqet33mi3AEt + MO4-rbm24a ZDB-PUB-120223-14; (hypotrophic) WT + MO4-rbm24a ZDB-PUB-120223-14
- rdh10a: (cardiac muscle cell increased amount) f2Tg + MO1-rdh10a + MO2-rdh10a + MO4-tp53 ZDB-PUB-150924-8
- reep5: (swollen) WT + MO1-reep5 ZDB-PUB-200222-3
- rhe: (contractility) rhe<m644/m644> (AB) ZDB-PUB-970210-24
- rnf2: (fusiform) rnf2<ihb808/ihb808> (AB) ZDB-PUB-211116-10; (fusiform) rnf2<ihb806/ihb806> (AB) ZDB-PUB-211116-10
- rnf207b: (cardiac conduction decreased velocity) AB/TU + MO2-rnf207b + MO4-tp53 ZDB-PUB-141005-1; (cardiac conduction decreased velocity) AB/TU + MO1-rnf207b + MO4-tp53 ZDB-PUB-141005-1
- rragca (Ras-related GTP binding Ca): (increased size) rragca<xu087/xu087> (WIK) ZDB-PUB-210603-33
- ruvbl1: (hyperplastic) WT + MO1-ruvbl1 ZDB-PUB-021204-1; (hypertrophic) WT + MO1-ruvbl1 ZDB-PUB-021204-1
- ruvbl2: (hyperplastic) ruvbl2<fw039k/fw039k> ZDB-PUB-021204-1; (hypertrophic) ruvbl2<fw039k/fw039k> ZDB-PUB-021204-1; (non-functional) ruvbl2<fw039k/fw039k> ZDB-PUB-021204-1
- ryr3: (increased size) WT + CRISPR1-ryr3 + CRISPR2-ryr3 ZDB-PUB-250109-171
- sap130a (Sin3A associated protein 130 a): (decreased size) sap130a<pt32a/pt32a>; twu34Tg ZDB-PUB-230915-63; (decreased size) sap130a<pt32a/pt32a> ZDB-PUB-170523-3; (decreased size) AB + MO2-sap130a ZDB-PUB-170523-3; 4 more
- sap130b: (decreased size) sap130b<pt35b/pt35b>; twu34Tg ZDB-PUB-230915-63
- scn12aa: (lacks all parts of type trabecular layer of ventricle) f1Tg + MO1-scn12aa ZDB-PUB-100330-29; (decreased size) f1Tg + MO1-scn12aa ZDB-PUB-100330-29; (morphology) f1Tg + MO1-scn12aa ZDB-PUB-100330-29; 2 more
- scn5lab: (morphology) f1Tg + MO1-scn5lab ZDB-PUB-100330-29; (morphology) f1Tg + MO2-scn5lab ZDB-PUB-100330-29
- sema3fb: (increased area) sema3fb<ca306/ca306> ZDB-PUB-220824-7; (decreased volume) sema3fb<ca305/ca305> ZDB-PUB-220824-7; (decreased perimeter) sema3fb<ca305/ca305> ZDB-PUB-220824-7; 7 more
- septin15: (absent) WT + MO1-septin15 ZDB-PUB-170328-9; (decreased size) WT + MO1-septin15 ZDB-PUB-170328-9
- sin3ab (SIN3 transcription regulator family member Ab): (decreased size) sin3ab<pt36a/pt36a>; twu34Tg ZDB-PUB-230915-63
- sis: (contractility) sis<m351/m351> (AB) ZDB-PUB-970210-24
- sky: (decreased size) sky<ts254/ts254> ZDB-PUB-970210-34
- slc22a2: (inverted) s843Tg + MO1-slc22a2 ZDB-PUB-190511-6
- slc25a20: (increased thickness) slc25a20<nii7/nii7> (AB) ZDB-PUB-241210-1; (cardiac muscle cell dense) slc25a20<nii7/nii7> (AB) ZDB-PUB-241210-1
- slc4a1a: (increased size) slc4a1a<tr265/tr265> ZDB-PUB-090814-13; (cardiac muscle cell increased amount) slc4a1a<tr265/tr265>; f2Tg ZDB-PUB-090814-13; (cell death increased occurrence) slc4a1a<tr265/tr265>; f2Tg ZDB-PUB-090814-13; 1 more
- slc8a1a: (morphology) slc8a1a<tc318d/tc318d>; twu34Tg ZDB-PUB-170823-10; (collapsed) slc8a1a<m139/m139> (AB) ZDB-PUB-051207-8; (Z disc morphology) slc8a1a<m139/m139> (AB) ZDB-PUB-051207-8; 5 more
- slp: (decreased size) slp<tq235c/tq235c> ZDB-PUB-970210-34
- smad4a: (structure) WT + MO6-smad4a ZDB-PUB-160802-5
- smarca5: (decreased size) twu34Tg + MO3-smarca5 ZDB-PUB-141218-3
- smarcc1a: (cardiac muscle cell increased distribution) smarcc1a<sk29/sk29>; sd12Tg/sd12Tg ZDB-PUB-230422-49
- smarce1: (cardiac muscle cell condensed) smarce1<una1/una1>; twu34Tg ZDB-PUB-181020-23; (cardiac muscle cell disorganized) smarce1<una1/una1>; twu34Tg ZDB-PUB-181020-23; (increased amount) smarce1<una1/una1> ZDB-PUB-181020-23; 1 more
- smo: (cardiac muscle cell decreased amount) smo<b577/b577>; f2Tg ZDB-PUB-081022-5; (cardiac muscle cell decreased amount) smo<b577/b577>; f2Tg/+ ZDB-PUB-081022-5
- smyd2a: (malformed) WT + MO1-smyd2a ZDB-PUB-121016-26; (malformed) WT + MO2-smyd2a ZDB-PUB-121016-26
- smyd4: (hypoplastic) smyd4<zf3020/zf3020>; zf2036Tg ZDB-PUB-180816-16; (hypoplastic) smyd4<zf3020/+>; zf2036Tg ZDB-PUB-180816-16; (cardiac muscle cell decreased amount) smyd4<zf3020/zf3020>; zf2036Tg ZDB-PUB-180816-16
- snai1b: (decreased volume) snai1b<bns351/bns351>; s883Tg ZDB-PUB-210622-50; (decreased size) twu34Tg + MO1-snai1b ZDB-PUB-140513-279
- snx13: (cardiac muscle cell degenerate) AB + MO2-snx13 ZDB-PUB-141009-1; (cardiac muscle cell degenerate) AB + MO1-snx13 ZDB-PUB-141009-1; (dilated) AB + MO1-snx13 ZDB-PUB-141009-1; 1 more
- spen: (decreased contractility) AB/TU + MO2-spen ZDB-PUB-210209-2
- sptb: (dilated) sptb<tb237/tb237> ZDB-PUB-001107-2
- sra1: (increased size) WT + MO1-sra1 ZDB-PUB-081218-7
- str: (contractility) str<tu255b/tu255b> ZDB-PUB-970210-25
- supt6h: (decreased size) supt6h<m313/m313> (AB) ZDB-PUB-970210-24; (dilated) supt6h<hi1621Tg> ZDB-PUB-090807-12
- surf6: (decreased size) surf6<hi1769Tg> ZDB-PUB-090807-12
- taf5 (TAF5 RNA polymerase II, TATA box binding protein (TBP)-associated factor): (decreased area) taf5<stl325/stl325>; twu34Tg ZDB-PUB-231002-109
- tan: (contractility) tan<to216b/to216b> ZDB-PUB-970210-25; (decreased strength) tan<to216b/to216b> ZDB-PUB-970210-25; (contractility) tan<tg299c/tg299c> ZDB-PUB-970210-25; 1 more
- tbx1: (increased width) tbx1<tm208/tm208> ZDB-PUB-130410-19; (decreased size) tbx1<tu285/tu285>; fb7Tg ZDB-PUB-130131-11; (decreased size) AB + MO2-tbx1 ZDB-PUB-100614-24; 2 more
- tbx20: (contractility) tbx20<m245/m245> (AB) ZDB-PUB-970210-24; (cardiac muscle cell proliferation decreased process quality) tbx20<m245/m245> ZDB-PUB-161203-6; (decreased strength) tbx20<m245/m245> (AB) ZDB-PUB-970210-24; 4 more
- tbx5a (T-box transcription factor 5a): (morphology) tbx5a<tpl58Gt/+> ZDB-PUB-180624-8; (morphology) WT + MO1-tbx5a ZDB-PUB-171128-11; (size) WT + MO1-tbx5a ZDB-PUB-171128-11; 7 more
- tcf21: (decreased volume) tcf21<bns427/bns427> ZDB-PUB-220930-6; (cardiac muscle cell decreased size) tcf21<bns427/bns427> ZDB-PUB-220930-6
- tcf7l1a: (has extra parts of type cardiac muscle cell) f2Tg + MO1-tcf7l1a + MO4-tp53 ZDB-PUB-130703-37
- tcf7l1b: (has extra parts of type cardiac muscle cell) f2Tg + MO1-tcf7l1b + MO4-tp53 ZDB-PUB-130703-37
- tfpi2: (decreased size) WT + MO1-tfpi2 ZDB-PUB-141217-21
- thraa: (sarcomere decreased length) thraa<nci102/nci102> (NHGRI-1) ZDB-PUB-200810-13; (sarcomere structurally discontinuous) thraa<nci102/nci102> (NHGRI-1) ZDB-PUB-200810-13
- thrab: (sarcomere increased length) thrab<nci104/nci104> (NHGRI-1) ZDB-PUB-200810-13; (sarcomere decreased width) thrab<nci104/nci104> (NHGRI-1) ZDB-PUB-200810-13; (circular) thrab<nci104/nci104> (NHGRI-1) ZDB-PUB-200810-13; 1 more
- tmem161b: (sequestering of calcium ion decreased rate) tmem161b<uq4ks/uq4ks>; ccu1Tg; hu6531Tg ZDB-PUB-210220-2; (release of sequestered calcium ion into cytosol increased magnitude) tmem161b<uq4ks/uq4ks>; ccu1Tg; hu6531Tg ZDB-PUB-210220-2; (release of sequestered calcium ion into cytosol increased rate) tmem161b<uq4ks/uq4ks>; ccu1Tg; hu6531Tg ZDB-PUB-210220-2
- tmem65: (regulation of cardiac muscle contraction by calcium ion signaling decreased process quality) WT + MO1-tmem65 ZDB-PUB-150926-8; (decreased amount) WT + MO1-tmem65 ZDB-PUB-150926-8
- tmem87b: (hypoplastic) twu34Tg + MO1-tmem87b ZDB-PUB-140513-222
- tmem88a: (decreased length) f2Tg + MO3-tmem88a + MO4-tmem88a ZDB-PUB-130816-37; (has fewer parts of type cardiac muscle cell) f2Tg + MO3-tmem88a + MO4-tmem88a ZDB-PUB-130816-37
- tnnc1a: (shape) tnnc1a<m656/m656> ZDB-PUB-101011-50; (decreased size) tnnc1a<m656/m656> ZDB-PUB-101011-50; (non-contractile) tnnc1a<m656/m656> (AB) ZDB-PUB-970210-24
- tnni1b: (morphology) AB + MO3-tnni1b ZDB-PUB-130722-20
- tnnt2a: (decreased diameter) WT + MO3-tnnt2a ZDB-PUB-110124-3; (decreased functionality) WT + MO3-tnnt2a ZDB-PUB-110124-3; (decreased size) WT + MO3-tnnt2a ZDB-PUB-110124-3; 6 more
- tomm70: (constricted) WT + MO1-tomm70a ZDB-PUB-170214-312; (hypertrophic) twu34Tg + MO1-tomm70a ZDB-PUB-170214-312
- tpm4a: (myofibril disorganized) tpm4a<zf152Gt/zf152Gt> ZDB-PUB-080630-18
- tram1: (inverted) s843Tg + MO1-tram1 ZDB-PUB-190511-6
- ttn.2: (contractility) ttn.2<m186/m186> (AB) ZDB-PUB-970210-24; (I band absent) ttn.2<sfc9/+> ZDB-PUB-181020-7; (contractility) ttn.2<m171/m171> (AB) ZDB-PUB-970210-24; 10 more
- ugdh: (morphology) ugdh<m310/m310> ZDB-PUB-140321-42; (shape) ugdh<m310/m310> ZDB-PUB-140321-42
- uhrf1: (dilated) AB + MO1-uhrf1 ZDB-PUB-111117-46
- unc45b: (non-functional) AB + MO1-unc45b ZDB-PUB-061229-29; (non-functional) AB + MO2-unc45b ZDB-PUB-061229-29
- vangl2 (VANGL planar cell polarity protein 2): (actomyosin spatial pattern) vangl2<m209/m209>; s974Tg ZDB-PUB-181212-27; (actomyosin polarity) vangl2<m209/m209>; s974Tg ZDB-PUB-181212-27
- vars2 (valyl-tRNA synthetase 2, mitochondrial): (dilated) AB/TU + MO1-vars2 ZDB-PUB-220710-9
- vclb: (morphology) vclb<gd4Gt/gd4Gt> ZDB-PUB-160901-2; (spherical) vclb<gd4Gt/gd4Gt> ZDB-PUB-160901-2; (increased distribution) vclb<gd4Gt/gd4Gt> ZDB-PUB-160901-2
- vegfaa: (increased amount) vegfaa<bns1/bns1> ZDB-PUB-160921-2; (hypotrophic) vegfaa<zf1090/zf1090>; la116Tg; sd7Tg ZDB-PUB-170224-3; (decreased contractility) WT + MO1-vegfaa ZDB-PUB-050711-7; 3 more
- vegfc: (lacks parts or has fewer parts of type cardiac lymphatic endothelial cluster) vegfc<um18/+>; nz101Tg; y1Tg ZDB-PUB-191110-11
- vezf1b: (cardiac muscle cell decreased size) WT + MO3-vezf1b ZDB-PUB-200109-4; (cardiac muscle cell decreased amount) WT + MO3-vezf1b ZDB-PUB-200109-4
- vgll4b: (mislocalised) vgll4b<zf3192/zf3192> ZDB-PUB-191206-14
- washc5 (WASH complex subunit 5): (increased size) washc5<zf3379/zf3379> ZDB-PUB-200518-12; (muscle cell decreased amount) washc5<zf3379/+> ZDB-PUB-200518-12; (increased size) washc5<zf3379/+> ZDB-PUB-200518-12; 1 more
- web: (increased size) web<tc288b/tc288b> ZDB-PUB-970210-25; (contractility) web<tc288b/tc288b> ZDB-PUB-970210-25
- wt1a: (cardiac muscle cell decreased size) wt1a<bns428/bns428> ZDB-PUB-220930-6; (decreased volume) wt1a<bns428/bns428> ZDB-PUB-220930-6
- wwtr1: (trabecula formation decreased process quality) wwtr1<bns35/bns35>; s883Tg ZDB-PUB-180519-2
- ywhag1: (increased diameter) WT + MO1-ywhag1 + MO2-ywhag1 ZDB-PUB-100211-32; (increased diameter) WT + MO1-ywhag1 ZDB-PUB-100211-32; (increased diameter) WT + MO2-ywhag1 ZDB-PUB-100211-32
- zfpm1: (increased size) zfpm1<nju204/nju204> ZDB-PUB-190107-1; (dilated) WT + MO1-zfpm1 ZDB-PUB-051207-11; (dilated) zfpm1<nju204/nju204>; twu34Tg ZDB-PUB-190107-1; 7 more

Further genes annotated to more specific terms (45):
- runx1 (RUNX family transcription factor 1)
- hoxa1a (homeobox A1a)
- npnta (nephronectin a)
- ptpn21 (protein tyrosine phosphatase non-receptor type 21)
- nf1a (neurofibromin 1a)
- ids (iduronate 2-sulfatase)
- yap1 (Yes1 associated transcriptional regulator)
- bcl9 (BCL9 transcription coactivator)
- mcu (mitochondrial calcium uniporter)
- scfd1 (sec1 family domain containing 1)
- stx4 (syntaxin 4)
- nfatc1 (nuclear factor of activated T cells 1)
- tns1b (tensin 1b)
- pdcd4b (programmed cell death 4b)
- pdlim7 (PDZ and LIM domain 7)
- birc5a (baculoviral IAP repeat containing 5a)
- itga5 (integrin subunit alpha 5)
- spaw (southpaw)
- klf2a (KLF transcription factor 2a)
- lmcd1 (LIM and cysteine rich domains 1)
- hspb12 (heat shock protein, alpha-crystallin-related, b12)
- trpv4 (transient receptor potential cation channel, subfamily V, member 4)
- fn1b (fibronectin 1b)
- glis1b (GLIS family zinc finger 1b)
- kgp
- tln1 (talin 1)
- tre
- nf1b (neurofibromin 1b)
- cxcr4a (C-X-C motif chemokine receptor 4a)
- pkd2 (polycystic kidney disease 2)
- alpk2 (alpha kinase 2)
- dusp6 (dual specificity phosphatase 6)
- unm_m27
- notch1b (notch receptor 1b)
- gata2a (GATA binding protein 2a)
- tal1 (T-cell acute lymphocytic leukemia 1)
- si:ch73-105b23.6 (si:ch73-105b23.6)
- abcc6a (ATP binding cassette subfamily C member 6a)
- hoxb1b (homeobox B1b)
- rbx1 (ring-box 1, E3 ubiquitin protein ligase)
- desma (desmin a)
- nr3c1 (nuclear receptor subfamily 3, group C, member 1 (glucocorticoid receptor))
- smyd1b (SET and MYND domain containing 1b)
- piezo2a (piezo-type mechanosensitive ion channel component 2a)
- sgcd (sarcoglycan, delta (dystrophin-associated glycoprotein))

Phenotype: cardiac ventricle
Cavitated compound organ that receives blood flow from the atrium and delivers blood to the body via the aorta. Valves are present to direct flow. There are only two chambers present in the fish heart.
Identifier: ZFA:0000009
Synonyms: ventricle
Parent terms: is a anatomical entity; is a cavitated compound organ; part of heart
Child terms with annotated genes: ventriculo bulbo valve (8); ventricular endocardium (7); ventricular epicardium (3); ventricular myocardium (48); atrioventricular valve (37); cardiac ventricle lymph vessel (3)
